Organism: Homo sapiens
Source: Alliance of Genome Resources disease annotations
Evidence codes: IAGP association of genotype and phenotype; IEA electronic annotation

Associated genes (1):
- COL13A1 (collagen type XIII alpha 1 chain): implicated via orthology, IEA based on Col13a1 (Mmu) | implicated, IAGP

Disease: congenital myasthenic syndrome 19
A congenital myasthenic syndrome characterized by autosomal recessive inheritance of defects in the neuromuscular junction resulting in generalized muscle weakness, exercise intolerance, and respiratory insufficiency that has material basis in homozygous mutation in the COL13A1 gene on chromosome 10q22.
Identifier: DOID:0110673
Synonyms: CMS19; COL13A1-RELATED CONDITION
Parent terms: is a autosomal recessive disease; is a congenital myasthenic syndrome
